Organism: Homo sapiens
Source: Probes & Drugs

Targets (5):
- ALDH1A1 (aldehyde dehydrogenase 1 family member A1): biochemical pActivity 4.45
- GPR55 (G protein-coupled receptor 55): agonist; biochemical pActivity 6.58; cellular pActivity 6.58
- HTT (huntingtin): biochemical pActivity 4.95
- KMT2A (lysine methyltransferase 2A): biochemical pActivity 5.6
- MEN1 (menin 1): biochemical pActivity 5.6

Compound: CID2440433
